Complement Factor B Deficiency
Homo sapiens, Rat Genome Database disease ontology annotations

Identifier: DOID:9005169
Synonyms: CFBD
Parent terms: is a complement deficiency
Evidence codes: IAGP association of genotype and phenotype

Genes annotated directly (1):
- CFB (complement factor B): IAGP from ClinVar; IAGP from ClinVar PMID:20108004; IAGP from ClinVar PMID:20513133; 2 more | susceptibility, IAGP from OMIM
